MP:0004067 abnormal trabecula carnea morphology
Mus musculus, Enrichr library MGI Mammalian Phenotype 2017

Set type: genes associated with a phenotype

Genes (12):
- Tmem100 (transmembrane protein 100)
- Xirp2 (xin actin-binding repeat containing 2)
- Fgfr2 (fibroblast growth factor receptor 2)
- Scn5a (sodium channel, voltage-gated, type V, alpha)
- Gja1 (gap junction protein, alpha 1)
- Abl1 (Abl proto-oncogene 1, non-receptor tyrosine kinase)
- Fkbp1a (FK506 binding protein 1a)
- Acvrl1 (activin A receptor, type II-like 1)
- Trim37 (tripartite motif-containing 37)
- Smad7 (SMAD family member 7)
- Egln1 (egl-9 family hypoxia-inducible factor 1)
- Rb1cc1 (RB1-inducible coiled-coil 1)
